HSFY1 (heat shock transcription factor Y-linked 1)
Homo sapiens, ChEA3 tissue library, hematopoietic

Content: genes co-expressed with the factor in samples of this tissue

Co-expressed genes (300):
XKRYP3, MORF4L1P5, AC011816.1, RP11-216P16.6, RP11-1148O4.1, ZNF382, KCNH6, CHST6, ATP1A4, TERB1, MOBP, AC073987.2, LINC03042, CX3CL1, BUB1P1, ADAM29, ADGRF1, ONECUT3, EFCAB11, RNF19BPX, SLC7A14, PLPP2, CTD-2538G9.3, ATP6V0D2, KCNA7,
OR52X1P, ACBD7, MOGAT3, FFAR4, PSPN, RP11-672A2.7, KB-1433G4.1, MIOX, ABITRAM, GPN2, SYNPO2L, CNDP1, A1BG, RINL, RBFOX3, PDE4C, HOMER2, PGBD5, NPFFR1, DEFB115, AC108059.1, BMPR1A, SLC16A10, SSTR2, RP11-473P24.2,
IGLVV-66, SCIN, ZNF843, PROSER3, CCDC198, DNAL1, RIMS2, RPL17P2, MYO15A, ZFR2, SLC1A6, KCNJ6, IGLVI-38, CCR4, MAP3K15, SLC29A4, PLA2G4C, SIM2, CYP3A43, GGT6, DMKN, ZNF674, AC112220.2, C3orf70, TRIM73,
MIR9-1HG, RP11-534P19.1, RPS12P15, ZNF486, GNRHR2, PLXNB3, FAM151B, RP11-492D6.3, CYP20A1, RP11-386I23.1, CYP27C1, AC016712.1, KCTD19, CTD-2085J24.5, ZBTB8B, SHISA9, KSR2, CEACAM19, SLC51A, RP11-124D2.7, AICDA, CCL16, DISP2, PLEKHM3, AC010287.1,
CA5A, IGHVIII-47-1, CYP17A1, CA14, RERG, LRRC56, GALR1, HAMP, PROM2, L2HGDH, RPL21P33, ZDHHC24, AS3MT, RPL35P9, CDKL5, PKD1L2, DFFB, RPL21P39, SMAGP, DRAXIN, KCNAB3, TTC16, ASB11, RP11-359B20.5, MAS1,
TMEM45B, TLCD2, MALL, INKA2, ZNF774, SYT12, CTB-167G5.6, GLB1L3, FBXW10, ZNF594, SLC52A1, AL365202.1, ESR2, RP11-484L7.2, RPL39P18, KLB, PSMD10P2, PIGBOS1, KCNE1, HAP1, HCAR1, MDS2, DENND2A, ACER1, SLC24A2,
GNAL, CPT1C, BEND2, ADGRG2, TAS2R4, RP11-617J18.1, TMEM25, AC074019.2, FAM9C, RP11-15G8.1, PCDHA5, RP11-113C12.4, PRODH, CATSPERG, MARVELD3, RFTN2, RP1-34L19.1, GHR, BHMT2, ARHGEF4, AVIL, LGALS4, TMC1, LRRC37A9P, KPLCE,
RP11-307A17.2, FAM3A, PCDHB1, AP005901.1, LLGL2, FER1L4, PNPLA3, FLJ42102, HTR3B, CA6, CTD-2132H18.3, PLEKHA5, RP11-459A10.1, ABCA8, GTF2IRD1, TYRO3, RP11-286N22.8, MOCOS, SIGLEC11, SCN3B, AKR1B10, ACOT11, STRA6, FBLN7, ANKS4B,
DDX4, ZNF716, OR1AB1P, RP11-809N15.3, SOX13, WTIP, GUCY2GP, HMGB1P39, CYP4F8, AACS, FGFR2, KIR3DX1, MGAT4C, PIGR, RP6-166C19.14, TSPAN10, NR1I3, USHBP1, FGF3, SCN2B, FAM177A1P1, RP11-163O19.11, PRSS27, SLC22A9, DOCK8-AS1,
NMNAT1, RENBP, AKR1D1, PCDHB9, YWHAQP5, INGX, ZNF200, MAST1, CTC-543D15.1, GALNT16, ZBTB8A, SLC28A2, TCTN1, MARK2P11, SHROOM4, CHEK2P4, GREB1, FBXO27, TIMM23B, COLEC12, ADAMTSL3, TACC2, AC137527.2, RP11-153F5.2, TCF23,
AGPAT5P1, AC007557.5, ZNF793, IZUMO2, TTPA, AC006335.10, RP11-1324A7.2, ANKRD62, LGI1, RP11-507A3.1, AC087499.8, AC005042.1, AC006499.9, AC007322.5, AC008622.1, AC008641.1, AC011380.1, AC012363.1, AC016734.1, AC018902.1, AC022210.1, AC026449.1, AC055866.1, AC069499.1, AC073130.2,
AC091304.1, AC098784.1, AC104581.1, AC105009.1, AC126407.1, AL049872.1, AL138751.1, AL158839.1, AL356135.1, AP001888.1, CR759815.1, CR847794.1, CT476828.15, CT476828.7, CT476828.8, CTD-2031P19.4, GU182354.5, GU182358.3, HCG19P, IGHD1-1, IGHD1-14, IGHD1-20, IGHD1-26, IGHD1-7, IGHD1OR15-1A
